positive regulation of kidney development
Homo sapiens, Harmonizome dataset GO Biological Process Annotations 2015

Any process that increases the rate, frequency or extent of kidney development. Kidney development is the process whose specific outcome is the progression of the kidney over time, from its formation to the mature structure. The kidney is an organ that filters the blood and excretes the end products of body metabolism in the form of urine. (Gene Ontology, GO_0090184)

Link: http://amigo.geneontology.org/amigo/term/GO:0090184
Set type: biological process

Genes (39):
- PAX8 (paired box 8)
- NOG (noggin)
- LIN28A (lin-28 RNA binding posttranscriptional regulator A)
- AGTR2 (angiotensin II receptor type 2)
- GATA3 (GATA binding protein 3)
- SOX8 (SRY-box transcription factor 8)
- ADIPOQ (adiponectin, C1Q and collagen domain containing)
- SHH (sonic hedgehog signaling molecule)
- GDNF (glial cell derived neurotrophic factor)
- PDGFA (platelet derived growth factor subunit A)
- LGR4 (leucine rich repeat containing G protein-coupled receptor 4)
- EGR1 (early growth response 1)
- SERPINB7 (serpin family B member 7)
- LIF (LIF interleukin 6 family cytokine)
- PDGFB (platelet derived growth factor subunit B)
- SIX1 (SIX homeobox 1)
- RET (ret proto-oncogene)
- AGT (angiotensinogen)
- TGFB1 (transforming growth factor beta 1)
- PAX2 (paired box 2)
- SIX4 (SIX homeobox 4)
- LHX1 (LIM homeobox 1)
- WT1 (WT1 transcription factor)
- SMO (smoothened, frizzled class receptor)
- FOXD1 (forkhead box D1)
- SOX9 (SRY-box transcription factor 9)
- VEGFA (vascular endothelial growth factor A)
- WNT2B (Wnt family member 2B)
- WNT4 (Wnt family member 4)
- MYC (MYC proto-oncogene, bHLH transcription factor)
- BMP4 (bone morphogenetic protein 4)
- EDNRA (endothelin receptor type A)
- CD24 (CD24 molecule)
- PDGFRB (platelet derived growth factor receptor beta)
- PROM1 (prominin 1)
- BASP1 (brain abundant membrane attached signal protein 1)
- GREM1 (gremlin 1, DAN family BMP antagonist)
- HOXB7 (homeobox B7)
- MAGED1 (MAGE family member D1)
